# PMC6145927-41467 2018 5729 MOESM6 ESM.xlsx-TF Activity Genesets-HINATA NFKB TARGETS KERATINOCYTE UP

Organism: Homo sapiens
Source: Enrichr library Rummagene signatures
Set type: gene sets mined from supplementary tables of open-access papers
Resource: https://rummagene.com/

Labelled up (98):
ARHGDIA MT3 BIRC2 CCL20 ITGB6 CCL5 MMP14 CD83 RELA TNIP1 RARRES1 ERCC1 LITAF GPRC5B IL1A KRT6B TIAM1 IL1B CXCL10 MTSS1 IRF1 NFKB1 CXCL1 OLR1 CFLAR
GBP2 ARHGDIB IFNAR2 SOD1 RND3 STAT5A PNRC1 PDPN KRT6C EFNA1 TRAF1 CXCL2 MAPK9 PTX3 CYP27B1 CSF2 SAA1 RAC2 TAP1 WFDC2 KRT10 IL6 GADD45A BCL2A1 TNFAIP3
GABARAPL1 KRT14 CCNH ESM1 BMP2 TNFAIP2 VEGFA SOD2 CXCL6 MAP2K3 KRT6A CCL2 TNFAIP8 IL7R KRT7 CXCL5 CDKN1A TNF GSTO1 TNFAIP6 SAA2 PLAU MMP9 CXCL3 GABARAPL3
EGFR SPRR1B SERPINB2 FN1 GBP1 MMP1 IL1RN PLAT CDH3 VIM SLC7A2 WNT5A CXCL11 CD9 RAC1 TNC GBP3 IL15 ICAM1 NPR1 XPC NFKBIA SERPINE1

Study: PMC6145927
